Organism: Homo sapiens
Source: miEAA, NPInter mature

microRNAs (18):
- hsa-miR-1208
- hsa-miR-143-3p
- hsa-miR-154-3p
- hsa-miR-16-1-3p
- hsa-miR-182-3p
- hsa-miR-186-3p
- hsa-miR-202-3p
- hsa-miR-2116-3p
- hsa-miR-26b-3p
- hsa-miR-29a-3p
- hsa-miR-29b-2-5p
- hsa-miR-29c-3p
- hsa-miR-3065-3p
- hsa-miR-33a-3p
- hsa-miR-4261
- hsa-miR-548c-3p
- hsa-miR-877-3p
- hsa-miR-942-5p

microRNA set: KPNA1
